Organism: Homo sapiens
Source: DSigDB
Evidence: PubChem bioassay activity

Targets (7):
- EGFR (epidermal growth factor receptor): 4.8 uM; None 5.9 uM; None 7.9 uM; None 8.7 uM
- GMNN (geminin DNA replication inhibitor): Potency 26.6086 uM
- HTT (huntingtin): Potency 12.5893 uM
- MTOR (mechanistic target of rapamycin kinase): Potency 4.0912 uM; Potency 9.159 uM
- RIPK2 (receptor interacting serine/threonine kinase 2): 4.6 uM
- TDP1 (tyrosyl-DNA phosphodiesterase 1): Potency 4.7318 uM
- YES1 (YES proto-oncogene 1, Src family tyrosine kinase): Potency 0.0613 uM

Compound: Vandetanib
